positive regulation of follicle-stimulating hormone secretion
Bos taurus, Gene Ontology annotations

Any process that activates or increases the frequency, rate or extent of the regulated release of follicle-stimulating hormone.

Identifier: GO:0046881
Synonyms: positive regulation of follicle stimulating hormone secretion; up regulation of follicle-stimulating hormone secretion; up-regulation of follicle-stimulating hormone secretion; upregulation of follicle-stimulating hormone secretion
Parent terms: is a positive regulation of gonadotropin secretion; is a regulation of follicle-stimulating hormone secretion
Regulates: positively regulates follicle-stimulating hormone secretion
Aspect: biological process
Evidence codes: IEA electronic annotation; ISS sequence or structural similarity

Genes annotated directly (1):
- INHBB (inhibin subunit beta B): involved in, IEA; ISS
